Disease: Fibrochondrogenesis
Species: Homo sapiens
Database: Orphanet rare diseases and associated genes
Description: A rare, rhizo-mesomelic dysplasia characterized by distinct facial features (flat midface, flat small nose, anteverted nares, low set ears, protuberant eyes, and small mouth with long upper lip), markedly short limbs with relatively normal hands and feet, short ribs with broad metaphyses and small bell-shaped thorax with protuberant abdomen. Vertebral bodies are flat, creating a distinctive pinched appearance in lateral radiographic views. Cleft palate, micrognathia, bifid tongue and brachyclinodactyly with some soft tissue syndactyly have been reported in few patients. It is mostly a neonatally lethal condition. Affected individuals who survive the neonatal period persents with severe global developmental delay, severe skeletal dysplasia, high myopia and mild to moderate hearing loss.
Identifier: ORPHA:2021
Parent terms: is a Mesomelic and rhizo-mesomelic dysplasia; is a Type 11 collagen-related bone disorder

Associated genes (2):
- COL11A1 (collagen type XI alpha 1 chain): disease-causing germline mutation(s) (loss of function), PMID:21035103
- COL11A2 (collagen type XI alpha 2 chain): disease-causing germline mutation(s), PMID:22246659
